# chromosome segregation

Organism: Dictyostelium discoideum
Source: Gene Ontology annotations
Aspect: biological process
Evidence codes: IBA biological aspect of ancestor; IDA direct assay; IEA electronic annotation; IMP mutant phenotype; ISS sequence or structural similarity

The process in which genetic material, in the form of chromosomes, is organized into specific structures and then physically separated and apportioned to two or more sets. In eukaryotes, chromosome segregation begins with the condensation of chromosomes, includes chromosome separation, and ends when chromosomes have completed movement to the spindle poles.

Genes annotated directly (6):
- smc4 (structural maintenance of chromosome protein): acts upstream of or within, ISS
- icpA (inner centromere protein, ARK binding region family protein): acts upstream of or within, IMP PMID:16339076
- tubA (alpha tubulin): involved in, IDA PMID:15527790
- DDB_G0275495 (centrosomal protein 91 kDa): acts upstream of or within, IMP PMID:27005924
- spc25 (kinetochore protein Spc25): involved in, IEA; IBA
- nek2 (NEK family protein kinase): involved in, IMP PMID:11956323; IBA

Genes annotated directly: involved in, IBA (7):
- mps1 (TTK family protein kinase)
- DDB_G0288367 (hypothetical protein)
- pprA (hypothetical protein)
- DDB_G0279531 (hypothetical protein)
- top1 (DNA topoisomerase I)
- DDB_G0279597 (hypothetical protein)
- nudE (Lis-interacting protein)

Further genes annotated to more specific terms (45):
- DDB_G0268216 (hypothetical protein)
- DDB_G0270150 (centrosomal protein 103 kDa)
- DDB_G0275129 (hypothetical protein)
- DDB_G0276779 (WD40 repeat-containing protein)
- DDB_G0278587 (hypothetical protein)
- DDB_G0278701 (condensin-2 complex subunit D3)
- DDB_G0279329 (hypothetical protein)
- DDB_G0280249 (hypothetical protein)
- DDB_G0281419 (hypothetical protein)
- DDB_G0283111 (centrosomal protein 75 kDa)
- DDB_G0284147 (hypothetical protein)
- DDB_G0284219 (hypothetical protein)
- DDB_G0285313 (hypothetical protein)
- DDB_G0288819 (hypothetical protein)
- DDB_G0290325 (hypothetical protein)
- DDB_G0290509 (centrosomal protein 55 kDa)
- DDB_G0291285 (hypothetical protein)
- DDB_G0291894 (hypothetical protein)
- DDB_G0292066 (hypothetical protein)
- DDB_G0293984 (condensin-2 complex subunit D3)
- dhcA (cytoplasmic dynein heavy chain)
- eb1 (microtubule-associated protein EB1)
- gapA (IQGAP-related protein)
- gskA (GSK family protein kinase)
- H3a (histone H3)
- H3b (histone H3)
- H3c (histone H3)
- H3v1 (histone H3 domain-containing protein)
- H3v2 (histone H3 domain-containing protein)
- hop2 (hypothetical protein)
- kif10 (kinesin family member 10)
- kif13 (kinesin family member 13)
- kif2 (kinesin family member 2)
- kif4 (kinesin family member 4)
- mad1 (mitotic spindle assembly checkpoint protein 1)
- msh5 (DNA mismatch repair protein)
- ndc80 (kinetochore protein Ndc80)
- pppA (protein phosphatase 2A scaffold subunit)
- smc2 (structural maintenance of chromosome protein)
- spc97 (spindle pole body component 97)
- spc98 (spindle pole body component 98)
- sun1 (SUN domain-containing protein 1)
- top2 (DNA topoisomerase II)
- top2mt (DNA topoisomerase II)
- tubC (gamma tubulin)

Identifier: GO:0007059
Synonyms: chromosome division
Parent terms: is a cell cycle process
Child terms with annotated genes: spindle assembly (15); chromosome separation (2); nuclear chromosome segregation (40)
